Organism: Homo sapiens
Source: Rat Genome Database disease ontology annotations
Evidence codes: EXP inferred from experiment; IAGP association of genotype and phenotype; ISO sequence orthology

Genes annotated directly (8):
- GATA6 (GATA binding protein 6): IAGP from ClinVar
- PUF60 (poly(U) binding splicing factor 60): IAGP from ClinVar PMID:25741868
- HMBS (hydroxymethylbilane synthase): IAGP from ClinVar PMID:11013452
- SEMA3C (semaphorin 3C): EXP from CTD PMID:15548583
- NKX2-5 (NK2 homeobox 5): IAGP from ClinVar PMID:10587520
- NKX2-6 (NK2 homeobox 6): IAGP PMID:15649947; IAGP from ClinVar PMID:25741868
- TMEM260 (transmembrane protein 260): IAGP from ClinVar PMID:25741868
- PBX1 (PBX homeobox 1): ISO PMID:18723445

Further genes annotated to more specific terms (7):
- ADD1 (adducin 1)
- FOXH1 (forkhead box H1)
- GATA4 (GATA binding protein 4)
- SUPT16H (SPT16 homolog, facilitates chromatin remodeling subunit)
- TBL1XR1 (TBL1X/Y related 1)
- TBX1 (T-box transcription factor 1)
- TBX2 (T-box transcription factor 2)

Disease: Persistent Truncus Arteriosus
A congenital anomaly caused by the failed development of TRUNCUS ARTERIOSUS into separate AORTA and PULMONARY ARTERY. It is characterized by a single arterial trunk that forms the outlet for both HEART VENTRICLES and gives rise to the systemic, pulmonary, and coronary arteries. It is always accompanied by a ventricular septal defect.
Identifier: DOID:9003752
Parent terms: is a Aortopulmonary Septal Defect
Child terms with annotated genes: Conotruncal Cardiac Defects (10)
